chromatin silencing complex
Homo sapiens, Gene Ontology annotations

Any protein complex that mediates changes in chromatin structure that result in transcriptional silencing.

Identifier: GO:0005677
Parent terms: is a nuclear protein-containing complex
Child terms with annotated genes: eNoSc complex (3); chromatin lock complex (3); HUSH complex (3); HUSH2 complex (3)
Aspect: cellular component
Evidence codes: IBA biological aspect of ancestor; IDA direct assay; IEA electronic annotation; ISS sequence or structural similarity; NAS non-traceable author statement

Genes annotated directly (7):
- BAHD1 (bromo adjacent homology domain containing 1): part of, IDA PMID:19666599; IBA
- BAZ2A (bromodomain adjacent to zinc finger domain 2A): part of, ISS
- RRP8 (ribosomal RNA processing 8): part of, IDA PMID:18485871
- SIRT1 (sirtuin 1): part of, IDA PMID:18485871
- SIRT2 (sirtuin 2): part of, NAS PMID:12697818
- SUV39H1 (SUV39H1 histone lysine methyltransferase): part of, IDA PMID:18485871; IEA
- SUZ12 (SUZ12 polycomb repressive complex 2 subunit): part of, IBA; IEA

Genes annotated directly: part of, IEA (4):
EZH2, EED, SMARCA5, YY1

Further genes annotated to more specific terms (7):
- CBX3 (chromobox 3)
- L3MBTL1 (L3MBTL histone methyl-lysine binding protein 1)
- MPHOSPH8 (M-phase phosphoprotein 8)
- PPHLN1 (periphilin 1)
- RB1 (RB transcriptional corepressor 1)
- TASOR (transcription activation suppressor)
- TASOR2 (transcription activation suppressor family member 2)
